HP_ABNORMAL_TOTAL_CD4_T_CELL_NUMBER
Homo sapiens, MSigDB 2026.2.Hs, Human Phenotype Ontology

Abnormal total CD4+ T cell number. Abnormal increase or decrease of absolute number of helper CD3+CD4+ T cells (either count per volume or percentage of total lymphocytes), compared to a reference range for a given sex and age-group. These are usually measured within the TCR alpha/beta positive population. []

Exact source: HP:0025183

Members (51):
- EXTL3 (exostosin like glycosyltransferase 3)
- MAN2B2 (mannosidase alpha class 2B member 2)
- POLD1 (DNA polymerase delta 1, catalytic subunit)
- GUK1 (guanylate kinase 1)
- RFXANK (regulatory factor X associated ankyrin containing protein)
- LEPR (leptin receptor)
- SEC61A1 (SEC61 translocon subunit alpha 1)
- WAS (WASP actin nucleation promoting factor)
- OTULIN (OTU deubiquitinase with linear linkage specificity)
- PTCRA (pre T cell antigen receptor alpha)
- KNSTRN (kinetochore localized astrin (SPAG5) binding protein)
- TOM1 (target of myb1 membrane trafficking protein)
- DEF6 (DEF6 guanine nucleotide exchange factor)
- LCK (LCK proto-oncogene, Src family tyrosine kinase)
- MAGT1 (magnesium transporter 1)
- LAT (linker for activation of T cells)
- FASLG (Fas ligand)
- RASGRP1 (RAS guanyl releasing protein 1)
- COPG1 (coat protein complex I subunit gamma 1)
- IVNS1ABP (influenza virus NS1A binding protein)
- UNC119 (unc-119 lipid binding chaperone)
- ATM (ATM serine/threonine kinase)
- BLM (BLM RecQ like helicase)
- NHEJ1 (non-homologous end joining factor 1)
- RFXAP (regulatory factor X associated protein)
- RFX5 (regulatory factor X5)
- SASH3 (SAM and SH3 domain containing 3)
- CIITA (class II major histocompatibility complex transactivator)
- PIK3CD (phosphatidylinositol-4,5-bisphosphate 3-kinase catalytic subunit delta)
- ITPR3 (inositol 1,4,5-trisphosphate receptor type 3)
- MYC (MYC proto-oncogene, bHLH transcription factor)
- IL7R (interleukin 7 receptor)
- DIAPH1 (diaphanous related formin 1)
- LCP2 (lymphocyte cytosolic protein 2)
- CD4 (CD4 molecule)
- IL2RG (interleukin 2 receptor subunit gamma)
- IRF4 (interferon regulatory factor 4)
- AK2 (adenylate kinase 2)
- CASP10 (caspase 10)
- IKBKB (inhibitor of nuclear factor kappa B kinase subunit beta)
- PGM3 (phosphoglucomutase 3)
- LEP (leptin)
- TOP2B (DNA topoisomerase II beta)
- FAS (Fas cell surface death receptor)
- EPG5 (ectopic P-granules 5 autophagy tethering factor)
- CD3E (CD3 epsilon subunit of T-cell receptor complex)
- NSMCE3 (NSE3 component of SMC5/6 complex)
- ITK (IL2 inducible T cell kinase)
- DOCK8 (dedicator of cytokinesis 8)
- ATP6AP2 (ATPase H+ transporting accessory protein 2)
- FOXN1 (forkhead box N1)
